GO term: hydroxypyruvate reductase [NAD(P)H] activity
Species: Arabidopsis thaliana
Database: Gene Ontology annotations
Description: Catalysis of the reaction: (R)-glycerate + NAD(P)+ = 3-hydroxypyruvate + NAD(P)H + H+.
Identifier: GO:0016618
Parent terms: is a oxidoreductase activity, acting on the CH-OH group of donors, NAD or NADP as acceptor
Child terms with annotated genes: hydroxypyruvate reductase (NADH) activity (2); hydroxypyruvate reductase (NADPH) activity (2)
Aspect: molecular function
Evidence codes: IBA biological aspect of ancestor; IDA direct assay; IEA electronic annotation

Genes annotated directly (4):
- AT5G28310 (NAD(P)-binding Rossmann-fold superfamily protein): enables, IBA
- AT1G79870 (D-isomer specific 2-hydroxyacid dehydrogenase family protein): enables, IDA PMID:18952776; IDA PMID:30233632; IEA; IBA
- AT2G45630 (D-isomer specific 2-hydroxyacid dehydrogenase family protein): enables, IEA
- HPR3 (D-isomer specific 2-hydroxyacid dehydrogenase family protein): enables, IDA PMID:21205613; IEA; IBA

Further genes annotated to more specific terms (1):
- HPR (hydroxypyruvate reductase)
